LINC00115
Homo sapiens, miEAA, NPInter mature

microRNAs (11):
- hsa-miR-378b
- hsa-miR-422a
- hsa-miR-375-3p
- hsa-miR-379-3p
- hsa-miR-378e
- hsa-miR-378f
- hsa-miR-378c
- hsa-miR-378i
- hsa-miR-378h
- hsa-miR-378d
- hsa-miR-378a-5p
